GO term: triglyceride transport
Species: Gallus gallus
Database: Gene Ontology annotations
Description: The directed movement of triglyceride into, out of or within a cell, or between cells, by means of some agent such as a transporter or pore. Triglycerides are important components of plant oils, animal fats and animal plasma lipoproteins.
Identifier: GO:0034197
Synonyms: triacylglycerol transport
Parent terms: is a acylglycerol transport
Aspect: biological process
Evidence codes: IBA biological aspect of ancestor; IEA electronic annotation; ISS sequence or structural similarity

Genes annotated directly (2):
- CD36 (CD36 molecule): involved in, IEA
- CETP (cholesteryl ester transfer protein): involved in, IBA; IEA; ISS
